# directional

Organism: Homo sapiens
Source: Harmonizome dataset GeneRIF Biological Term Annotations
Set type: biological term
Association: gene-biological term associations from literature-supported statements describing functions of genes
Measurement: association by literature curation

Genes (88):
KIF2C, BRK1, PDK1, VEGFA, EZR, BCR, PTGER2, AR, ACKR1, SRSF1, SLC9A3, PTK7, RCC2, SRPK1, SEPTIN2, RAC1, RHOB, SLC6A4, PKD1, STK11, NOX1, CDC42BPA, HLA-F, PATJ, PXN,
PIK3R6, RAP1A, CXCL12, ITGA2, FGD5, DKK1, PRC1, GNB1, AMOT, RACK1, SEPTIN6, APOBEC3G, RASSF5, CTTN, PACSIN2, DRD4, DOCK1, NCK1, ARF6, FN1, HLA-E, CD44, STARD4, ITPRID2, HLA-G,
ZFYVE27, EPHB3, HOPX, CCR7, MAPRE1, CXCR4, PDPN, ARRB2, PSRC1, RHOA, ITGAM, RHOC, ITGA3, EFHC2, PIK3CD, CTNNB1, ITGB4, WDR1, ITGA4, GIT1, CDC42, MCF2, NUCLEOLIN, TACSTD2, CCDC88A,
IQGAP1, SEPTIN7, TGFBR3, SLIT2, ATAT1, ITGAL, WASL, AURKA, TM2D1, WNT5A, NUMA1, PRKCZ, STARD5
